Organism: Danio rerio
Source: FishEnrichr library GO Biological Process GeneRIF
Set type: genes linked to the term through PubMed papers that mention both

Genes (18):
popdc1, cplx2a, sec31a, clrn1, actl6a, cdh5, cdh2, LOC100149700, tal1, s1pr1, ctbp2l, rap1gapa, get1, nos1, sec13, prkci, amotl2a, ctbp1

Gene set: cell-cell junction assembly (GO:0007043)
